Organism: Homo sapiens
Source: Probes & Drugs

Targets (5):
- MAPT (microtubule associated protein tau): biochemical pActivity 4.45
- FTL (ferritin light chain): biochemical pActivity 4.3
- RAB9A (RAB9A, member RAS oncogene family): biochemical pActivity 5.9
- AMPC: biochemical pActivity 4.55
- RORC (RAR related orphan receptor C): biochemical pActivity 6.55

Compound: WAY-629131
